Organism: Gallus gallus
Source: Gene Ontology annotations
Aspect: molecular function
Evidence codes: IEA electronic annotation

Genes annotated directly (1):
- IL12A (interleukin 12A): enables, IEA

GO term: interleukin-27 binding
Binding to interleukin-27.
Identifier: GO:0045513
Synonyms: IL-27 binding
Parent terms: is a interleukin-17 binding
